Organism: Homo sapiens
Source: Enrichr library Rummagene signatures
Set type: gene sets mined from supplementary tables of open-access papers
Resource: https://rummagene.com/

Labelled down (288):
HTR1A, RBP4, NBL1, CYP2E1, PABPC1L2B, PDGFB, HPR, INSL6, FETUB, NOG, PAK6, C1QL1, LGI4, COL9A3, ADH1B, ANXA2P2, OC90, S1PR1, NDNF, BAHCC1, GPR83, VIM, LEPROT, DLL4, ANXA2,
CPNE7, SULT1A3, PRH2, TNNC1, SLC9A9, ALOX12, IFITM2, NPPB, SEZ6, UGT2B28, PTGES3L, CAV1, AKR1C3, RASGEF1C, ELF4, ALPG, UGT2B4, HCN3, AASS, PTPRCAP, IRX1, MYOCD, SULT1A4, CLDN11, AKR1C1,
HRG, NRP1, FGF8, RNF152, STON1-GTF2A1L, KCNJ4, SERPINA1, APOA2, PROB1, ENTREP1, UGT2B15, PRB3, KCNJ3, GSTM1, SERPINB9, TGFBR3L, GMPR, PRELP, IGIP, TMC1, OR2B2, NXPH1, PRSS1, LEP, BMP8B,
TMEFF2, PRB1, MC1R, SULT1A1, APELA, TSPAN7, FOXG1, ITIH2, TNFSF12, CTRL, PARD3B, CCER2, SLC7A14, RASSF9, KIF12, TNC, UGT2B10, GCNT4, MYCT1, TAGLN, PHKG2, AADACL3, OR52A5, TEK, CTAG1B,
TCF21, IGFLR1, NOTUM, NR5A1, BNC1, H3C14, SPATA16, CFB, FGA, CCR10, MSMP, GDNF, BCL2L14, SMPD3, OTX1, RPRML, MAFA, NTF4, H3C15, DMRTB1, APOH, GSTM5, BUB1B-PAK6, LRRN4, ASIC3,
MTURN, PRSS3, CNR1, PPP4R4, TBC1D21, SLC9A3, ADRB3, TTC39C, NTNG1, NEURL1, LIMS2, MAG, MYL11, SLITRK1, CCDC188, FGB, LMNTD2, UGT2B7, COX6B2, LDHAL6A, TULP2, CYP26B1, APOC2, NR4A2, TBX3,
C4B, RGS5, PRB2, FAM24B, FAM241A, ALDH1A3, IFIT3, SIX2, CIITA, NKX3-2, PRB4, IFITM3, CYS1, C4A, PRSS2, FXYD4, RSPH9, PKHD1L1, AKR1C2, CDRT4, MICOS10-NBL1, LCAT, GREM1, ALKAL1, GAL3ST4,
TEX13C, PRSS3P2, CLEC18C, ADAMTSL5, CXCL14, HP, HIGD2A, PRR35, COL4A3, LMOD1, H3C13, SYTL2, LPL, KLHDC9, PLSCR3, LHX4, CHAD, LMO7, LAMA3, AHSG, ADH1A, STON1, FAM24A, CTAG1A, RIPOR1,
COL12A1, C1QL4, CLEC18A, DLEC1, MYH2, CYP11A1, NT5E, FOXI2, NKX2-8, NCR1, TWIST1, EBF3, RASGRF2, HPX, GALR1, CAV2, CKMT2, GPR35, FGFR3, TBX20, ALB, PDGFRB, HES2, NEBL, CCDC159,
LDHAL6B, SULT1A2, ALPP, COLEC12, FBXO24, MSANTD1, PROC, TF, PRH1, SGCA, CD101, GC, TMEM200B, ALDOB, FMC1-LUC7L2, FGG, TNNT2, EFEMP2, ACTA1, ADH1C, AQP4, C4B_2, CCDC71L, INSM1, AKR1C4,
KLHDC8A, PRKAR2B, TYMP, HIGD2B, PCDH10, CA10, FMC1, CALML4, NXNL2, TNFAIP6, FEZF1, ITPRID1, STAC, NLRP10, TTR, UGT2B11, SPATA9, RASL10A, LRFN5, DRD4, ALPI, ARID3C, UGT2B17, SOX3, RIPOR2,
DOC2B, JAML, LHFPL6, NEDD9, PCDHGA12, BMP8A, GRPR, IER3, TNFSF12-TNFSF13, CCN1, BSND, SERPINI2, CLEC18B

Set: PMC8636751-DataSheet2.xlsx-down regulation-Gene Symbol
Study: PMC8636751
